Organism: Rattus norvegicus
Source: Reactome, Enrichment Map gene sets
Note: members projected from human orthologs

Genes (36):
- Irf7 (interferon regulatory factor 7)
- LOC134483981 (high mobility group protein B1-like)
- Nfkb2 (nuclear factor kappa B subunit 2)
- Ubc (ubiquitin C)
- Ager (advanced glycosylation end product-specific receptor)
- Ikbkg (inhibitor of nuclear factor kappa B kinase regulatory subunit gamma)
- Hmgb1 (high mobility group box 1)
- Nlrx1 (NLR family member X1)
- Ikbke (inhibitor of nuclear factor kappa B kinase subunit epsilon)
- Tnfaip3 (TNF alpha induced protein 3)
- S100b (S100 calcium binding protein B)
- Nfkbib (NFKB inhibitor beta)
- Nkiras1 (NFKB inhibitor interacting Ras-like 1)
- Hmgb1l2 (high mobility group box 1 like 2)
- Hsp90aa1 (heat shock protein 90 alpha family class A member 1)
- Ep300 (EP300 lysine acetyltransferase)
- Hsp90ab1 (heat shock protein 90 alpha family class B member 1)
- Pin1 (peptidylprolyl cis/trans isomerase, NIMA-interacting 1)
- Nkiras2 (NFKB inhibitor interacting Ras-like 2)
- Chuk (component of inhibitor of nuclear factor kappa B kinase complex)
- Tomm70 (translocase of outer mitochondrial membrane 70)
- Crebbp (CREB binding lysine acetyltransferase)
- Rela (RELA proto-oncogene, NF-kB subunit)
- Ikbkb (inhibitor of nuclear factor kappa B kinase subunit beta)
- Tbk1 (TANK-binding kinase 1)
- Cyld (CYLD lysine 63 deubiquitinase)
- Tax1bp1 (Tax1 binding protein 1)
- Rps27a (ribosomal protein S27a)
- Mavs (mitochondrial antiviral signaling protein)
- Nfkbia (NFKB inhibitor alpha)
- App (amyloid beta precursor protein)
- Ubb (ubiquitin B)
- Rig1 (RNA sensor RIG-1)
- Ubbl1 (ubiquitin B like 1)
- Irf3 (interferon regulatory factor 3)
- Hmgb1l1 (high mobility group box 1 like 1)

Pathway: DDX58 IFIH1-mediated induction of interferon-alpha beta
Identifier: R-RNO-168928.1
